Factor: JUND (JunD proto-oncogene, AP-1 transcription factor subunit) (part 5 of 7)
Species: Homo sapiens
Database: GTRD 20.06
Method: at least one ChIP-seq meta-cluster of the factor in the promoter, -1000 to +100 bp from the transcription start site

Bound genes, continued:
LEO1 LEPR LEPROT LEPROTL1 LERFS LETM1 LETM2 LETMD1 LFNG LGALS1 LGALS12 LGALS3 LGALS3BP LGALS4 LGALS8 LGALS8-AS1 LGALSL LGI4 LGMN LGR4 LGR5 LGR6 LHB LHFPL2 LHFPL5
LHPP LHX1 LHX2 LHX3 LHX4 LHX5 LHX6 LIAS LIAT1 LIF-AS1 LIF-AS2 LIFR LIFR-AS1 LIG1 LIG3 LIG4 LILRB1 LILRB3 LILRB4 LIMA1 LIMCH1 LIMD1 LIMD2 LIME1 LIMK1
LIMK2 LIMS1 LIMS1-AS1 LIMS2 LIN28B LIN28B-AS1 LIN37 LIN52 LIN54 LIN7B LIN7C LIN9 LINC-PINT LINC00112 LINC00160 LINC00161 LINC00174 LINC00184 LINC00200 LINC00208 LINC00210 LINC00222 LINC00229 LINC00240 LINC00242
LINC00244 LINC00261 LINC00278 LINC00301 LINC00303 LINC00310 LINC00327 LINC00339 LINC00343 LINC00365 LINC00396 LINC00426 LINC00458 LINC00460 LINC00466 LINC00467 LINC00471 LINC00472 LINC00473 LINC00479 LINC00484 LINC00485 LINC00486 LINC00494 LINC00501
LINC00504 LINC00513 LINC00520 LINC00523 LINC00547 LINC00570 LINC00574 LINC00592 LINC00601 LINC00602 LINC00607 LINC00612 LINC00616 LINC00620 LINC00629 LINC00632 LINC00639 LINC00642 LINC00652 LINC00656 LINC00661 LINC00662 LINC00665 LINC00667 LINC00676
LINC00680 LINC00682 LINC00685 LINC00687 LINC00705 LINC00706 LINC00707 LINC00847 LINC00851 LINC00853 LINC00857 LINC00861 LINC00863 LINC00868 LINC00869 LINC00870 LINC00881 LINC00885 LINC00886 LINC00896 LINC00901 LINC00904 LINC00906 LINC00910 LINC00917
LINC00921 LINC00922 LINC00928 LINC00933 LINC00937 LINC00939 LINC00940 LINC00941 LINC00957 LINC00958 LINC00964 LINC00972 LINC00973 LINC00993 LINC01003 LINC01010 LINC01011 LINC01012 LINC01013 LINC01015 LINC01016 LINC01018 LINC01053 LINC01074 LINC01089
LINC01091 LINC01093 LINC01098 LINC01101 LINC01108 LINC01111 LINC01115 LINC01116 LINC01117 LINC01124 LINC01126 LINC01128 LINC01132 LINC01133 LINC01134 LINC01140 LINC01143 LINC01144 LINC01149 LINC01152 LINC01159 LINC01168 LINC01169 LINC01179 LINC01215
LINC01227 LINC01234 LINC01239 LINC01251 LINC01255 LINC01258 LINC01262 LINC01266 LINC01267 LINC01270 LINC01271 LINC01273 LINC01275 LINC01276 LINC01278 LINC01285 LINC01287 LINC01291 LINC01293 LINC01300 LINC01322 LINC01342 LINC01347 LINC01348 LINC01350
LINC01352 LINC01353 LINC01354 LINC01359 LINC01362 LINC01365 LINC01366 LINC01391 LINC01392 LINC01393 LINC01399 LINC01409 LINC01411 LINC01426 LINC01431 LINC01433 LINC01435 LINC01443 LINC01444 LINC01451 LINC01465 LINC01471 LINC01474 LINC01480 LINC01483
LINC01484 LINC01485 LINC01502 LINC01503 LINC01504 LINC01506 LINC01508 LINC01513 LINC01526 LINC01531 LINC01537 LINC01547 LINC01549 LINC01558 LINC01559 LINC01562 LINC01569 LINC01572 LINC01585 LINC01586 LINC01600 LINC01603 LINC01605 LINC01607 LINC01609
LINC01619 LINC01623 LINC01629 LINC01635 LINC01637 LINC01664 LINC01679 LINC01686 LINC01703 LINC01728 LINC01730 LINC01739 LINC01762 LINC01767 LINC01770 LINC01775 LINC01776 LINC01778 LINC01779 LINC01780 LINC01781 LINC01787 LINC01797 LINC01812 LINC01816
LINC01819 LINC01820 LINC01823 LINC01827 LINC01829 LINC01843 LINC01844 LINC01849 LINC01852 LINC01864 LINC01874 LINC01884 LINC01890 LINC01895 LINC01903 LINC01909 LINC01910 LINC01914 LINC01915 LINC01925 LINC01929 LINC01931 LINC01941 LINC01944 LINC01960
LINC01962 LINC01970 LINC01978 LINC01990 LINC01999 LINC02003 LINC02008 LINC02009 LINC02014 LINC02015 LINC02018 LINC02026 LINC02028 LINC02029 LINC02037 LINC02039 LINC02040 LINC02055 LINC02056 LINC02068 LINC02076 LINC02090 LINC02093 LINC02098 LINC02104
LINC02105 LINC02118 LINC02130 LINC02135 LINC02142 LINC02145 LINC02154 LINC02160 LINC02166 LINC02168 LINC02174 LINC02175 LINC02202 LINC02205 LINC02209 LINC02210 LINC02212 LINC02226 LINC02236 LINC02243 LINC02253 LINC02257 LINC02263 LINC02265 LINC02268
LINC02272 LINC02274 LINC02275 LINC02280 LINC02281 LINC02288 LINC02289 LINC02292 LINC02293 LINC02321 LINC02331 LINC02343 LINC02348 LINC02352 LINC02356 LINC02361 LINC02363 LINC02366 LINC02372 LINC02389 LINC02391 LINC02392 LINC02408 LINC02410 LINC02426
LINC02432 LINC02453 LINC02454 LINC02458 LINC02482 LINC02499 LINC02507 LINC02511 LINC02518 LINC02525 LINC02532 LINC02541 LINC02542 LINC02547 LINC02550 LINC02569 LINC02572 LINC02577 LINC02579 LINC02593 LINC02608 LINC02613 LINC02614 LINC02615 LINC02620
LINC02642 LINC02643 LINC02652 LINC02679 LINC02683 LINC02684 LINC02693 LINC02709 LINC02722 LINC02724 LINC02731 LINC02733 LINC02735 LINC02739 LINC02742 LINC02747 LINC02756 LINC02757 LINC02762 LINC02766 LINC02774 LINC02777 LINC02791 LINC02798 LINC02800
LINC02815 LINC02817 LINC02824 LINC02831 LINC02843 LINC02846 LINC02851 LINC02863 LINC02864 LINC02868 LINC02870 LINC02872 LINC02873 LINC02882 LINC02889 LINC02897 LINC02898 LINC02901 LINC02902 LINC02909 LINC02912 LINC02944 LINC02958 LINC02961 LINC02971
LINC02980 LINC02983 LINC02984 LINC02985 LINC02987 LINC02997 LINC03002 LINC03008 LINC03009 LINC03011 LINC03014 LINC03015 LINC03023 LINC03033 LINC03051 LINC03057 LINC03064 LINC03065 LINC03093 LINC03099 LINC03100 LINC03107 LINC03121 LINC03123 LINC03126
LINC03140 LINC03143 LINC03146 LINC03223 LINC03235 LINC03236 LINGO1 LINGO1-AS1 LINS1 LIPA LIPC LIPE LIPG LIPH LIPM LIPT1 LIPT2 LIPT2-AS1 LITAF LITATS1 LIX1L LIX1L-AS1 LL0XNC01-250H12.3 LLGL1 LLGL2
LLPH LLPH-DT LMAN1L LMAN2 LMAN2L LMBR1 LMBR1L LMBRD1 LMBRD2 LMCD1 LMF1 LMF2 LMLN LMNA LMNB1 LMNB1-DT LMNB2 LMNTD2 LMO2 LMO3 LMO4 LMO7 LMTK1 LMTK2 LMTK3
LMX1B LMX1B-DT LNC-LBCS LNC-RHL1 LNCATV LNCOC1 LNCOG LNCTAM34A LNP1 LNPEP LNPK LNX1 LNX1-AS1 LNX1-AS2 LNX2 LOC100128059 LOC100128362 LOC100128770 LOC100128993 LOC100129344 LOC100129434 LOC100129527 LOC100129589 LOC100129923 LOC100130357
LOC100130612 LOC100130801 LOC100131496 LOC100132659 LOC100271832 LOC100287290 LOC100287498 LOC100287808 LOC100288416 LOC100288637 LOC100289230 LOC100419046 LOC100419293 LOC100419318 LOC100419553 LOC100419572 LOC100419668 LOC100419700 LOC100419755 LOC100419928 LOC100420011 LOC100420066 LOC100420347 LOC100420647 LOC100420801
LOC100420864 LOC100420879 LOC100421202 LOC100421259 LOC100421273 LOC100421347 LOC100421402 LOC100421468 LOC100422399 LOC100422418 LOC100422549 LOC100505774 LOC100505942 LOC100505985 LOC100506235 LOC100506405 LOC100506474 LOC100506929 LOC100507053 LOC100507250 LOC100507562 LOC100533706 LOC100533852 LOC100652758 LOC100652967
LOC100996437 LOC100996660 LOC101926907 LOC101927018 LOC101927143 LOC101927253 LOC101927259 LOC101927269 LOC101927344 LOC101927377 LOC101927410 LOC101927413 LOC101927557 LOC101927572 LOC101927575 LOC101927588 LOC101927608 LOC101927609 LOC101927661 LOC101927687 LOC101927702 LOC101927708 LOC101927727 LOC101927769 LOC101927793
LOC101927839 LOC101927993 LOC101928008 LOC101928053 LOC101928093 LOC101928107 LOC101928417 LOC101928450 LOC101928516 LOC101928525 LOC101928565 LOC101928708 LOC101928782 LOC101928893 LOC101928894 LOC101928924 LOC101928994 LOC101929106 LOC101929269 LOC101929270 LOC101929408 LOC101929470 LOC101929566 LOC101929609 LOC101929662
LOC101929698 LOC102546299 LOC102723324 LOC102723413 LOC102723690 LOC102723701 LOC102723834 LOC102724023 LOC102724159 LOC102724719 LOC102724768 LOC102724877 LOC105274304 LOC105369147 LOC105369167 LOC105369187 LOC105369306 LOC105369515 LOC105369558 LOC105369728 LOC105369885 LOC105369908 LOC105369911 LOC105370024 LOC105370047
LOC105370061 LOC105370103 LOC105370460 LOC105370532 LOC105370645 LOC105370764 LOC105370777 LOC105370792 LOC105370921 LOC105370947 LOC105370969 LOC105371006 LOC105371062 LOC105371083 LOC105371090 LOC105371129 LOC105371240 LOC105371430 LOC105371508 LOC105371574 LOC105371712 LOC105371734 LOC105371773 LOC105371789 LOC105371856
LOC105371887 LOC105371956 LOC105372132 LOC105372143 LOC105372165 LOC105372295 LOC105372424 LOC105372430 LOC105372435 LOC105372480 LOC105372705 LOC105372710 LOC105372725 LOC105372738 LOC105372988 LOC105373346 LOC105373418 LOC105373496 LOC105373953 LOC105374171 LOC105374645 LOC105374780 LOC105374971 LOC105375070 LOC105375635
LOC105375743 LOC105375781 LOC105375875 LOC105375878 LOC105376060 LOC105376292 LOC105376314 LOC105376429 LOC105376588 LOC105376713 LOC105376805 LOC105377043 LOC105377366 LOC105377489 LOC105377603 LOC105377730 LOC105378305 LOC105378933 LOC105379109 LOC105379292 LOC105379311 LOC105379327 LOC105379342 LOC105379388 LOC107984195
LOC107984643 LOC107984761 LOC107984851 LOC107984948 LOC107985028 LOC107985532 LOC107985792 LOC107986178 LOC107986277 LOC107986281 LOC107986951 LOC107987014 LOC112267969 LOC112268136 LOC112268270 LOC112268411 LOC115308161 LOC122455340 LOC122526780 LOC124900179 LOC124900192 LOC124900193 LOC124900198 LOC124900212 LOC124900217
LOC124900228 LOC124900229 LOC124900236 LOC124900256 LOC124900267 LOC124900268 LOC124900275 LOC124900282 LOC124900285 LOC124900291 LOC124900305 LOC124900306 LOC124900316 LOC124900322 LOC124900339 LOC124900349 LOC124900352 LOC124900361 LOC124900372 LOC124900375 LOC124900399 LOC124900402 LOC124900409 LOC124900414 LOC124900421
LOC124900430 LOC124900433 LOC124900455 LOC124900460 LOC124900476 LOC124900497 LOC124900533 LOC124900554 LOC124900555 LOC124900560 LOC124900562 LOC124900632 LOC124900637 LOC124900886 LOC124901165 LOC124901355 LOC124901405 LOC124901409 LOC124901449 LOC124901582 LOC124901990 LOC124902062 LOC124902108 LOC124902178 LOC124902280
LOC124902453 LOC124902477 LOC124902479 LOC124902629 LOC124902769 LOC124902847 LOC124902860 LOC124902888 LOC124902940 LOC124903031 LOC124903037 LOC124903074 LOC124903372 LOC124903398 LOC124903418 LOC124903420 LOC124903422 LOC124903423 LOC124903523 LOC124903567 LOC124903587 LOC124903629 LOC124903667 LOC124903670 LOC124903852
LOC124903931 LOC124903956 LOC124904039 LOC124904048 LOC124904072 LOC124904154 LOC124904242 LOC124904332 LOC124904411 LOC124904542 LOC124904546 LOC124904613 LOC124904631 LOC124904642 LOC124904669 LOC124904686 LOC124904695 LOC124904795 LOC124904890 LOC124904917 LOC124904983 LOC124905013 LOC124905040 LOC124905119 LOC124905134
LOC124906140 LOC124906145 LOC124906209 LOC124906348 LOC124906712 LOC124906892 LOC124907725 LOC124907880 LOC124907890 LOC124909383 LOC124909425 LOC127814295 LOC283299 LOC284788 LOC388282 LOC389602 LOC390332 LOC441239 LOC613206 LOC644909 LOC646012 LOC729532 LOC729732 LOC730098 LOC730338
LOC730668 LOC93429 LOH12CR2 LONP1 LONP2 LONRF1 LONRF3 LOX LOXL1 LOXL1-AS1 LOXL2 LOXL2-AS1 LOXL3 LPAR1 LPAR2 LPAR5 LPAR6 LPCAT1 LPCAT2 LPCAT3 LPCAT4 LPGAT1 LPGAT1-AS1 LPIN1 LPIN2
LPIN3 LPL LPP LPP-AS2 LPXN LRAT LRATD2 LRBA LRCH1 LRCH3 LRCH4 LRFN2 LRFN3 LRFN4 LRFN5 LRG1 LRGUK LRIF1 LRIG1 LRIG2 LRIG2-DT LRIG3 LRIG3-DT LRIT1 LRMDA
LRP1 LRP10 LRP11 LRP11-AS1 LRP12 LRP1B LRP2BP LRP3 LRP4 LRP5L LRP6 LRP8 LRPAP1 LRPPRC LRR1 LRRC1 LRRC14 LRRC15 LRRC2-AS1 LRRC20 LRRC23 LRRC24 LRRC27 LRRC28 LRRC31
LRRC34 LRRC36 LRRC37A17P LRRC37A3 LRRC37A5P LRRC37A6P LRRC37B LRRC3C LRRC4 LRRC40 LRRC41 LRRC42 LRRC45 LRRC46 LRRC47 LRRC49 LRRC4C LRRC51 LRRC52-AS1 LRRC57 LRRC58 LRRC59 LRRC61 LRRC63 LRRC7
LRRC71 LRRC74B LRRC75A LRRC75B LRRC8A LRRC8B LRRC8C LRRC8D LRRC8E LRRC9 LRRCC1 LRRD1 LRRFIP2 LRRIQ1 LRRIQ3 LRRK1 LRRK2 LRRN1 LRRN4 LRRTM2 LRSAM1 LRTM1 LRWD1 LSAMP LSG1
LSM1 LSM10 LSM11 LSM12 LSM14A LSM14B LSM1P2 LSM2 LSM3 LSM4 LSM5 LSM6 LSM7 LSM8 LSP1 LSR LSS LTA4H LTAP1 LTB4R2 LTBP1 LTBP2 LTBP3 LTBP4 LTBR
LTF LTK LTN1 LTO1 LTV1 LUC7L LUC7L2 LUC7L3 LUCAT1 LURAP1 LURAP1L LURAP1L-AS1 LUZP1 LUZP2 LXN LY6G6C LY6K LY86-AS1 LY9 LY96 LYAR LYG2 LYL1 LYN LYNX1
LYPD1 LYPD3 LYPD5 LYPLA1 LYPLA2 LYPLAL1 LYPLAL1-DT LYRM1 LYRM2 LYRM4 LYRM7 LYRM9 LYSET LYSMD1 LYSMD2 LYSMD3 LYSMD4 LYST LYVE1 LYZ LYZL6 LZIC LZTFL1 LZTR1 LZTS2
LZTS3 M1AP M6PR MAB21L3 MAB21L4 MACC1 MACC1-AS1 MACF1 MACIR MACO1 MACROD1 MACROD2-AS1 MACROD2-IT1 MACROH2A1 MAD1L1 MAD2L1 MAD2L1BP MAD2L2 MADCAM1 MADD MAEA MAF MAF1 MAFA MAFF
MAFG MAFG-AS1 MAFK MAGEA12 MAGEB1 MAGEB2 MAGED1 MAGED2 MAGEF1 MAGI1 MAGI1-IT1 MAGI2 MAGI2-AS3 MAGI3 MAGIX MAGOH MAGOH-DT MAGOHB MAGT1 MAHAC MAIP1 MAJIN MAK MAK16 MAL2
MALAT1 MALL MALRD1 MALSU1 MALT1 MAMDC4 MAML1 MAML2 MAML3 MAMLD1 MAN1A1 MAN1A2 MAN1B1 MAN1B1-DT MAN1C1 MAN2A1 MAN2A2 MAN2B1 MAN2B2 MAN2C1 MANBA MANBAL MANCR MANEA-DT MANEAL
MANF MANSC1 MAOA MAP1A MAP1B MAP1LC3A MAP1LC3B MAP1S MAP2 MAP2K1 MAP2K2 MAP2K3 MAP2K4 MAP2K4P1 MAP2K5 MAP2K5-DT MAP2K6 MAP2K7 MAP3K1 MAP3K10 MAP3K11 MAP3K12 MAP3K13 MAP3K14 MAP3K19
MAP3K2 MAP3K2-DT MAP3K20 MAP3K20-AS1 MAP3K21 MAP3K3 MAP3K4 MAP3K5 MAP3K5-AS1 MAP3K6 MAP3K7 MAP3K7CL MAP3K8 MAP3K9 MAP3K9-DT MAP4 MAP4K1 MAP4K3 MAP4K3-DT MAP4K4 MAP4K5 MAP7 MAP7-AS1 MAP7D1 MAP7D2
MAP7D3 MAP9 MAPDA MAPK1 MAPK10 MAPK10-AS1 MAPK11 MAPK12 MAPK13 MAPK14 MAPK15 MAPK1IP1L MAPK3 MAPK6 MAPK6-DT MAPK7 MAPK8 MAPK8IP1 MAPK8IP2 MAPK8IP3 MAPK9 MAPK9-DT MAPKAP1 MAPKAPK3 MAPKAPK5
MAPKAPK5-AS1 MAPKAPK5P1 MAPKBP1 MAPRE1 MAPRE2 MAPRE3 MAPT MARCHF1 MARCHF10 MARCHF2 MARCHF3 MARCHF4 MARCHF5 MARCHF6 MARCHF6-DT MARCHF7 MARCHF8 MARCHF9 MARCOL MARF1 MARK2 MARK3 MARK4 MARS1 MARS2
MARVELD2 MASCRNA MASP1 MASP2 MAST1 MAST2 MAST3 MAST4 MASTL MAT1A MAT2A MAT2B MATCAP1 MATCAP2 MATK MATN1 MATN1-AS1 MATN2 MATN3 MATR3 MAU2 MAVS MAX MAZ MB21D2
MBD1 MBD2 MBD3 MBD3L1 MBD4 MBD5 MBD6 MBIP MBL2 MBLAC1 MBLAC2 MBNL1 MBNL2 MBNL3 MBOAT2 MBOAT4 MBOAT7 MBP MBTD1 MBTPS1 MBTPS2 MC1R MC5R MCAM MCAT
MCC MCCC1 MCCC2 MCEE MCF2L MCF2L2 MCFD2 MCHR1 MCIDAS MCL1 MCM10 MCM2 MCM3 MCM3AP MCM3AP-AS1 MCM4 MCM5 MCM6 MCM7 MCM8 MCM8-AS1 MCM9 MCMBP MCMDC2 MCOLN1
MCOLN3 MCPH1 MCPH1-DT MCRIP1 MCRIP2 MCRS1 MCTP1 MCTS1 MCTS2 MCU MCUB MDC1 MDFI MDFIC MDGA1 MDH1 MDH1B MDH2 MDK MDM2 MDM4 MDN1 MDP1 ME1 ME2
MEA1 MEAF6 MEAK7 MECOM MECP2 MECR MED1 MED10 MED11 MED12 MED12L MED13 MED13L MED14 MED15 MED16 MED17 MED18 MED19 MED20 MED21 MED22 MED23 MED24 MED25
MED26 MED27 MED28 MED28-DT MED29 MED30 MED31 MED4 MED6 MED7 MED8 MED9 MEDAG MEF2A MEF2C MEF2C-AS1 MEF2C-AS2 MEF2D MEFV MEG3 MEGF10 MEGF11 MEGF6 MEGF8 MEGF9
MEI1 MEIOC MEIS1 MEIS2 MELK MELTF MEMO1 MEMO1P4 MEN1 MEOX1 MEP1A MEPCE MERTK MESD MESP2 MEST MET METAP1 METAP1D METAP2 Metazoa_SRP METRN METRNL METTL1 METTL13
METTL14 METTL14-DT METTL15 METTL16 METTL17 METTL18 METTL21A METTL22 METTL23 METTL25 METTL25B METTL26 METTL27 METTL2A METTL2B METTL3 METTL4 METTL5 METTL6 METTL8 METTL9 MEX3A MEX3B MEX3C MEX3D
MFAP1 MFAP2 MFAP3 MFF MFF-DT MFGE8 MFHAS1 MFN1 MFN2 MFNG MFSD1 MFSD11 MFSD12 MFSD6 MFSD8 MGA MGAT1 MGAT2 MGAT4A MGAT4B MGAT4C MGAT5 MGAT5B MGC27382 MGLL
MGME1 MGP MGRN1 MGST1 MGST2 MGST3 MHENCR MIA2 MIA2-AS1 MIA3 MIAT MIB1 MIB2 MICA MICAL2 MICAL3 MICALL1 MICALL2 MICB MICOS10 MICOS10-DT MICOS13 MICU1 MICU2 MICU3
MID1 MID1IP1 MIDEAS MIDN MIEF1 MIEF2 MIEN1 MIER1 MIER2 MIER3 MIF MIF4GD MIF4GD-DT MIGA1 MIGA2 MIIP MILIP MILR1 MIMS1 MIMT1 MINAR1 MINCR MINDY1 MINDY2 MINDY2-DT
MINDY3 MINK1 MINPP1 MIOS MIPEP MIPEPP3 MIPOL1 MIR100HG MIR101-2 MIR1183 MIR1207 MIR1208 MIR124-2 MIR124-2HG MIR124-3 MIR1245B MIR1250 MIR1269B MIR1273C MIR1276 MIR128-1 MIR1284 MIR1288 MIR1289-1 MIR1293
MIR1299 MIR1302-3 MIR130AHG MIR132 MIR1322 MIR135B MIR137HG MIR141 MIR142HG MIR145 MIR1471 MIR148A MIR148B MIR150 MIR151A MIR152 MIR153-1 MIR1538 MIR154 MIR155HG MIR17HG MIR181A2 MIR181A2HG MIR187 MIR190A
MIR191 MIR1915 MIR1915HG MIR193A MIR193B MIR193BHG MIR194-1 MIR194-2HG MIR199A1 MIR199A2 MIR200C MIR200CHG MIR203A MIR204 MIR210 MIR210HG MIR211 MIR2113HG MIR212 MIR219A1 MIR223HG MIR22HG MIR23A MIR2681 MIR27A
MIR300 MIR301B MIR302A MIR302C MIR302D MIR30A MIR30B MIR30E MIR3122 MIR3124 MIR3142HG MIR3143 MIR3153 MIR3154 MIR3155A MIR3163 MIR3165 MIR3178 MIR3180-4 MIR3180-5 MIR3181 MIR3188 MIR3189 MIR3190 MIR3193
MIR3199-2 MIR31HG MIR320A MIR342 MIR34AHG MIR34B MIR34C MIR361 MIR3611 MIR3613 MIR3622B MIR3646 MIR3649 MIR3651 MIR3661 MIR3662 MIR3663 MIR3667HG MIR367 MIR3678 MIR3681HG MIR3684 MIR374B MIR375 MIR378A
MIR378D2HG MIR3912 MIR3913-1 MIR3921 MIR3926-2 MIR3928 MIR3929 MIR3935 MIR3936HG MIR3944 MIR3945HG MIR3973 MIR421 MIR4252 MIR4258 MIR4259 MIR4270 MIR4276 MIR4289 MIR4293 MIR4295 MIR4303 MIR4312 MIR4328 MIR4425
MIR4434 MIR4435-1 MIR4435-2 MIR4435-2HG MIR4437 MIR4439 MIR4440 MIR4441 MIR4449 MIR4452 MIR4453HG MIR4456 MIR4458HG MIR4466 MIR4470 MIR4475 MIR4482 MIR4483 MIR4492 MIR4493 MIR449C MIR4500HG MIR4503 MIR4505 MIR4510
MIR4512 MIR4515 MIR4519 MIR451B MIR4521 MIR4522 MIR4525 MIR4530 MIR4531 MIR4632 MIR4634 MIR4638 MIR4645 MIR4650-1 MIR4659B MIR4661 MIR4664 MIR4665 MIR4672 MIR4673 MIR4674 MIR4676 MIR4690 MIR4695 MIR4703
MIR4706 MIR4710 MIR4715 MIR4716 MIR4726 MIR4727 MIR4731 MIR4733 MIR4733HG MIR4734 MIR4736 MIR4737 MIR4753 MIR4754 MIR4757 MIR4766 MIR4779 MIR4783 MIR4787 MIR4795 MIR4799 MIR483 MIR485 MIR496 MIR4999
MIR506 MIR507 MIR5087 MIR5091 MIR5092 MIR5093 MIR5188 MIR5191 MIR5194 MIR5197 MIR526A1 MIR545 MIR548AA1 MIR548AL MIR548AU MIR548AW MIR548H2 MIR548H3 MIR548I1 MIR548I2 MIR548K MIR548M MIR548U MIR549A MIR550B1
MIR5588 MIR5682 MIR5683 MIR5684 MIR5689HG MIR5695 MIR5696 MIR570 MIR5700 MIR5704 MIR5707 MIR5708 MIR574 MIR580 MIR584 MIR587 MIR591 MIR592 MIR6068 MIR6079 MIR6081 MIR6083 MIR6089 MIR6090 MIR6133
MIR615 MIR626 MIR634 MIR635 MIR638 MIR640 MIR6508 MIR6509 MIR651 MIR661 MIR668 MIR6735 MIR6737 MIR6771 MIR6774 MIR6775 MIR6781 MIR6782 MIR6784 MIR6790 MIR6793 MIR6801 MIR6811 MIR6815 MIR6821
MIR6835 MIR6853 MIR6855 MIR6856 MIR6860 MIR6864 MIR6865 MIR6870 MIR6880 MIR7-3 MIR7-3HG MIR7111 MIR7155 MIR759 MIR760 MIR762HG MIR7702 MIR7845 MIR7849 MIR7850 MIR7854 MIR7973-1 MIR7974 MIR7976 MIR8062
MIR8089 MIR887 MIR9-1HG MIR9-3HG MIR924HG MIR933 MIR942 MIR99AHG MIRLET7A2 MIRLET7I MIRLET7IHG MIS12 MIS18A MIS18BP1 MISFA MISO1 MISP3 MITD1 MITF MIX23 MKKS MKLN1 MKLN1-AS MKNK1 MKNK2
MKRN1 MKRN2 MKRN2OS MKRN3 MKS1 MLEC MLECP1 MLF1 MLF1-DT MLF2 MLH1 MLH3 MLKL MLLT1 MLLT10 MLLT11 MLLT3 MLPH MLST8 MLX MLXIP MLXIPL MLYCD MMAB MMACHC
MMADHC MMADHC-DT MMD MME MMP1 MMP10 MMP11 MMP12 MMP13 MMP15 MMP16 MMP17 MMP19 MMP20 MMP24OS MMP26 MMP28 MMP3 MMP7 MMP9 MMRN2 MMS19 MMS22L MMUT MNAT1
MND1 MNDA MNMIP1 MNS1 MNT MNX1 MOAP1 MOB1A MOB1B MOB3A MOB3B MOB4 MOCOS MOCS1 MOCS2 MOCS2-DT MOCS3 MOGAT3 MOGS MOK MON1A MON1B MON2 MORC2 MORC3
MORC4 MORF4L1 MORF4L2 MORN1 MORN2 MORN3 MORN4 MORN5 MOSMO MOSPD1 MOSPD2 MOSPD3 MOV10 MOV10L1 MOXD1 MPC1 MPC2 MPDU1 MPDU1-AS1 MPDZ MPG MPHOSPH10 MPHOSPH10P1 MPHOSPH6 MPHOSPH8
MPHOSPH9 MPI MPLKIP MPND MPP1 MPP2 MPP3 MPP4 MPP7 MPPE1 MPRIP MPST MPV17 MPV17L MPV17L2 MPZ MPZL1 MPZL2 MPZL3 MR1 MRAP MRAS MRC2 MRE11 MREG
MRFAP1 MRFAP1L1 MRFAP1L2 MRGBP MRGPRF MRGPRG-AS1 MRI1 MRM1 MRM2 MRM3 MRNIP MRNIP-DT MROCKI MROH1 MROH2B MROH3P MROH5 MROH6 MROH7 MROH8 MRPL1 MRPL10 MRPL11 MRPL12 MRPL13
MRPL14 MRPL15 MRPL16 MRPL17 MRPL18 MRPL19 MRPL2 MRPL20 MRPL20-AS1 MRPL21 MRPL22 MRPL24 MRPL27 MRPL28 MRPL3 MRPL30 MRPL32 MRPL34 MRPL35 MRPL36 MRPL38 MRPL39 MRPL4 MRPL40 MRPL41
MRPL42 MRPL43 MRPL44 MRPL45 MRPL46 MRPL47 MRPL48 MRPL49 MRPL50 MRPL51 MRPL52 MRPL53 MRPL54 MRPL55 MRPL57 MRPL58 MRPL9 MRPS10 MRPS11 MRPS12 MRPS14 MRPS15 MRPS16 MRPS17 MRPS18A
MRPS18B MRPS18C MRPS2 MRPS21 MRPS21P8 MRPS22 MRPS23 MRPS24 MRPS25 MRPS26 MRPS27 MRPS28 MRPS30 MRPS30-DT MRPS31 MRPS31P5 MRPS33 MRPS34 MRPS35 MRPS5 MRPS6 MRPS7 MRPS9-AS1 MRRF MRS2
MRTFA MRTFB MRTO4 MS4A14 MS4A3 MS4A6A MS4A6E MS4A7 MSANTD2 MSANTD2-AS1 MSANTD3 MSANTD4 MSC MSGN1 MSH2 MSH3 MSH4 MSH5 MSH5-SAPCD1 MSH6 MSI2 MSI2-AS1 MSL1 MSL2 MSL3
MSL3P1 MSLN MSMP MSN MSRB1 MSRB2 MSS51 MST1 MST1L MST1R MSTO1 MSX1 MSX2 MT-CO3 MT-CYB MT-ND1 MT-ND2 MT-ND3 MT-ND4 MT-ND4L MT-ND5 MT-ND6 MT-RNR1 MT-RNR2 MT-TE
MT-TF MT-TG MT-TH MT-TI MT-TL1 MT-TL2 MT-TM MT-TP MT-TR MT-TS2 MT-TT MT-TV MT1E MT1F MT1H MT1X MT2A MTA1 MTA2 MTA3 MTAP MTARC1 MTARC2 MTATP6P14 MTBP
MTCH1 MTCH2 MTCH2P2 MTCL1 MTCL2 MTCL3 MTCO1P11 MTCO1P3 MTCO1P49 MTCO3P12 MTCO3P42 MTCO3P47 MTCP1 MTCYBP10 MTCYBP16 MTCYBP23 MTCYBP40 MTCYBP5 MTCYBP8 MTDH MTERF1 MTERF2 MTERF3 MTERF4 MTF1
MTF2 MTFMT MTFR1 MTFR1L MTFR2 MTG1 MTG2 MTHFD1 MTHFD1L MTHFD2 MTHFD2L MTHFR MTHFS MTHFSD MTIF2 MTIF3 MTLN MTMR10 MTMR11 MTMR12 MTMR14 MTMR2 MTMR3 MTMR4 MTMR9
MTMR9LP MTNAP1 MTND1P26 MTND2P18 MTND2P2 MTND2P23 MTND2P25 MTND2P33 MTND3P13 MTND3P6 MTND4LP1 MTND4LP24 MTND4P22 MTND4P24 MTND4P6 MTND5P11 MTND5P41 MTND6P10 MTND6P14 MTND6P16 MTND6P20 MTND6P4 MTND6P8 MTNR1A MTO1
MTOR MTPAP MTPN MTR MTRES1 MTREX MTRF1 MTRF1L MTRFR MTRR MTSS1 MTSS2 MTTP MTURN MTUS1 MTUS1-DT MTX1 MTX2 MTX3 MUC1 MUC12 MUC12-AS1 MUC13 MUC3A MUC4
MUC5B MUCL1 MUL1 MUS81 MUSK MUTYH MVB12A MVB12B MVD MVK MVP MX1 MX2 MXD1 MXD3 MXD4 MXI1 MXRA7 MXRA8 MYADM MYB MYBBP1A MYBL1 MYBL2 MYBPC1
MYBPHL MYC MYCBP MYCBP2 MYCBP2-AS1 MYCBPAP MYCN MYCNUT MYD88 MYDGF MYEF2 MYEOV MYG1 MYH10 MYH7 MYH7B MYH9 MYH9-DT MYL11 MYL12-AS1 MYL12A MYL12B MYL2 MYL4 MYL5
MYL6 MYL6B MYL6B-AS1 MYLIP MYLK MYNN MYO10 MYO15A MYO15B MYO16 MYO18A MYO18B MYO19 MYO1B MYO1B-AS1 MYO1C MYO1D MYO1E MYO1H MYO3B MYO3B-AS1 MYO5A MYO5B MYO5C MYO6
MYO7A MYO7B MYO9A MYO9A-AS1 MYO9B MYOCD MYOF MYOM1 MYOM2 MYOM3 MYORG MYOZ3 MYPN MYPOP MYRF MYRFL MYSM1 MYT1L MZB1 MZF1 MZT1 MZT2A MZT2B N4BP1 N4BP2
N4BP2L1 N4BP2L2 N4BP3 NAA10 NAA15 NAA16 NAA20 NAA25 NAA30 NAA35 NAA38 NAA40 NAA50 NAA50P2 NAA60 NAA80 NAAA NAALADL2 NAB1 NAB2 NABP1 NABP2 NACA NACA4P NACAD
NACC1 NACC2 NADK NADK2 NADK2-AS1 NADSYN1 NAE1 NAF1 NAGK NAGLU NAGPA NAGPA-AS1 NAGS NAIF1 NALCN NALCN-AS1 NAMPT NAMPT-AS1 NANOGP6 NANOS1 NANOS3 NANP NANS NAP1L1 NAP1L2
NAP1L4 NAPA NAPB NAPEPLD NAPG NAPRT NAPSA NARF NARF-AS2 NARS1 NARS2 NASP NAT1 NAT10 NAT14 NAT16 NAT2 NAT8 NAT9 NATD1 NAV1 NAV2 NAV2-AS3 NAV3 NAXD
NAXE NBAS NBDY NBEAL1 NBEAL2 NBN NBPF1 NBPF11 NBPF12 NBPF19 NBPF25P NBPF3 NBR1 NBR2 NCALD NCAM1 NCAM1-AS2 NCAM2 NCAPD2 NCAPD3 NCAPG NCAPG2 NCAPH NCAPH2 NCBP1
NCBP2 NCBP2AS2 NCBP2L NCBP3 NCDN NCEH1 NCF2 NCF4 NCF4-AS1 NCK1-DT NCK2 NCKAP1 NCKAP1L NCKAP5 NCKAP5-AS2 NCKAP5L NCKIPSD NCLN NCOA1 NCOA2 NCOA3 NCOA4 NCOA5 NCOA6 NCOA7
NCOR1 NCOR2 NCR3 NCSTN NDC1 NDC80 NDE1 NDEL1 NDFIP1 NDFIP2 NDFIP2-AS1 NDOR1 NDRG1 NDRG2 NDRG3 NDRG4 NDST1 NDST2 NDST3 NDUFA10 NDUFA11 NDUFA12 NDUFA13 NDUFA2 NDUFA3
NDUFA5 NDUFA6 NDUFA6-DT NDUFA7 NDUFA8 NDUFA9 NDUFAB1 NDUFAF1 NDUFAF2 NDUFAF3 NDUFAF4 NDUFAF5 NDUFAF6 NDUFAF7 NDUFAF8 NDUFB1 NDUFB10 NDUFB11 NDUFB2 NDUFB2-AS1 NDUFB3 NDUFB4 NDUFB5 NDUFB6 NDUFB7
NDUFB8 NDUFB9 NDUFC1 NDUFC2 NDUFC2-KCTD14 NDUFS1 NDUFS2 NDUFS3 NDUFS4 NDUFS5 NDUFS6 NDUFS7 NDUFS8 NDUFV1 NDUFV1-DT NDUFV2 NDUFV2-AS1 NDUFV3 NEAT1 NEB NEBL NECAB2 NECAB3 NECAP1 NECAP2
NECTIN1 NECTIN2 NECTIN2P1 NECTIN3 NECTIN4 NEDD1 NEDD4 NEDD4L NEDD8 NEDD8-MDP1 NEDD9 NEFM NEIL1 NEIL2 NEIL3 NEK1 NEK10 NEK11 NEK2 NEK2-DT NEK3 NEK4 NEK6 NEK7 NEK8
NEK9 NELFA NELFB NELFCD NELFE NEMF NEMP1 NEMP2 NEMP2-DT NENF NEO1 NEPRO-AS1 NES NET1 NEU1 NEU3 NEU4 NEURL1 NEURL1-AS1 NEURL2 NEURL3 NEURL4 NEUROD4 NEUROG1 NEUROG3
NEXN NEXN-AS1 NF1 NF2 NFASC NFAT5 NFATC2 NFATC2IP NFATC3 NFATC4 NFE2 NFE2L1 NFE2L1-DT NFE2L2 NFE2L3 NFE4 NFIA NFIA-AS1 NFIB NFIC NFIL3 NFIX NFKB1 NFKB2 NFKBIA
NFKBIB NFKBID NFKBIE NFKBIL1 NFKBIZ NFRKB NFS1 NFU1 NFX1 NFXL1 NFYB NFYC NGDN NGEF NGF NGF-AS1 NGFR NGLY1 NGRN NHEJ1 NHERF1 NHERF2 NHERF4 NHLRC1 NHLRC2
NHLRC3 NHP2 NHS NHSL1 NHSL3 NIBAN1 NIBAN2 NIBAN3 NICN1 NICOL1 NID1 NID2 NIF3L1 NIFK NIFK-AS1 NIN NINJ2 NINL NIP7 NIPA1 NIPA2 NIPAL3 NIPAL4 NIPBL NIPSNAP1
NIPSNAP2 NIPSNAP3A NISCH NIT1 NIT2 NKAIN1 NKAIN3 NKAIN4 NKAP NKAPD1 NKAPP1 NKD1 NKILA NKIRAS1 NKIRAS2 NKPD1 NKRF NKTR NKX2-1 NKX3-1 NKX3-2 NLE1 NLGN1-AS1 NLGN2 NLGN4Y-AS1
NLK NLN NLRC4 NLRC5 NLRP1 NLRP10 NLRP11 NLRP12 NLRP4 NLRP6 NLRX1 NMB NMBR NMD3 NME1 NME1-NME2 NME2 NME3 NME4 NME6 NME7 NMNAT1 NMNAT3 NMRAL1 NMRAL2P
NMRK2 NMT1 NMT2 NMU NMUR1 NMUR2 NNMT NNT NOA1 NOAZFP NOB1 NOC2L NOC3L NOC4L NOCT NOD1 NOD2 NOG NOL10 NOL11 NOL12 NOL3 NOL4 NOL4L NOL6
NOL7 NOL8 NOL9 NOLC1 NOM1 NONO NOP10 NOP14 NOP16 NOP2 NOP53 NOP56 NOP58 NOP9 NOPCHAP1 NORAD NOS1 NOS1AP NOS2 NOS2P4 NOS3 NOSIP NOSTRIN NOTCH1 NOTUM
NOVA1 NOVA1-DT NOX4 NOX4P1 NOX5 NOXA1 NOXO1 NPAS1 NPAS2 NPAS3 NPAT NPB NPC1 NPC1L1 NPC2 NPDC1 NPEPPS NPEPPSP1 NPHP1 NPHP3 NPHP3-ACAD11 NPHP3-AS1 NPHP4 NPHS1 NPIPB2
NPIPB8 NPL NPLOC4 NPM1 NPM3 NPPA-AS1 NPPB NPPC NPR1 NPR3 NPRL2 NPRL3 NPTN NPTX1 NPTXR NPW NQO1 NQO1-AS1 NQO1-DT NQO2 NQO2-AS1 NR0B1 NR0B2 NR1D1 NR1D2
NR1H2 NR1H3 NR1H4 NR1I3 NR2C1 NR2C2 NR2C2AP NR2E1 NR2E3 NR2F1 NR2F1-AS1 NR2F2 NR2F2-AS1 NR2F6 NR3C1 NR3C2 NR4A1 NR4A2 NR4A3 NR5A2 NR6A1 NRAD1 NRARP NRAS NRAV
NRBF2 NRBP1 NRBP2 NRCAM NRDC NRDE2 NREP NREP-AS1 NRF1 NRG1 NRG1-IT3 NRG2 NRG4 NRIP1 NRIP3 NRIP3-DT NRK NRL NRM NRN1L NRP1 NRP2 NRSN2 NRSN2-AS1 NRTN
NRXN1 NRXN1-DT NRXN2 NRXN3 NSA2 NSD1 NSD2 NSD3 NSDHL NSF NSFL1C NSG2 NSL1 NSMAF NSMCE1 NSMCE1-DT NSMCE2 NSMCE3 NSMCE4A NSMF NSRP1 NSUN2 NSUN3 NSUN4 NSUN5
NSUN6 NSUN7 NT5C NT5C2 NT5C3A NT5DC1 NT5DC2 NT5DC3 NT5DC4 NT5E NTAN1 NTAN1P3 NTAQ1 NTHL1 NTM-AS3 NTMT1 NTMT2 NTNG1 NTNG2 NTPCR NTRAS NTRK1 NTRK2 NTRK3 NTS
NUAK1 NUAK2 NUB1 NUBP1 NUBP2 NUBPL NUCB1 NUCB1-AS1 NUCB2 NUCKS1 NUCKS1P1 NUCLEOLIN NUDC NUDCD1 NUDCD2 NUDCD3 NUDT1 NUDT11 NUDT13 NUDT16 NUDT16-DT NUDT16L1 NUDT16L2P NUDT17 NUDT18
NUDT19 NUDT19P6 NUDT21 NUDT22 NUDT3 NUDT4 NUDT5 NUDT6 NUDT7 NUDT8 NUDT9 NUF2 NUFIP1 NUFIP2 NUMA1 NUMBL NUP107 NUP133 NUP153 NUP155 NUP160 NUP188 NUP205 NUP210 NUP210L
NUP210P1 NUP214 NUP35 NUP37 NUP42 NUP43 NUP50 NUP50-DT NUP54 NUP58 NUP62 NUP85 NUP88 NUP93 NUP93-DT NUP98 NUPR1 NUS1 NUSAP1 NUTF2 NUTF2P6 NUTM1 NUTM2A-AS1 NUTM2B-AS1 NVL
NWD1 NXF1 NXN NXNL2 NXPE1 NXPE2 NXPE3 NXPH3 NXT1 NXT2 NYAP1 NYNRIN OAF OAS1 OAS3 OASL OASL2P OAT OAZ1 OAZ2 OAZ3 OBI1 OBSCN OBSCN-AS1 OBSL1
OCEL1 OCIAD1 OCIAD2 OCLN OCRL ODAD1 ODAD2 ODAD3 ODAD4 ODAM ODAPH ODC1 ODF1 ODF2 ODF2L ODR4 OFD1 OGA OGDH OGDHL OGFOD1 OGFOD2 OGFOD3 OGFR OGFR-AS1
OGFRL1 OGG1 OGT OIP5 OIP5-AS1 OLA1 OLFM1 OLFM2 OLFM3 OLFML2A OLFML2B OLFML3 OLIG2 OLMALINC OLR1 OMA1 OOSP1P1 OPA1 OPA3 OPHN1 OPLAH OPN3 OPN4 OPN5 OPRM1
OPTN OR10J2P OR10J6P OR10Q2P OR10X1 OR1X1P OR1X5P OR2B3 OR2F2 OR2L13 OR2M2 OR2M3 OR2M5 OR2M7 OR2Q1P OR4C4P OR4K17 OR51B5 OR51J1 OR51M1 OR52S1P OR56B2 OR5AC1 OR5B2 OR5B3
OR5BH1P OR5BL1P OR5G5P OR5H5P OR6C2 OR6C70 OR7E14P OR7E19P OR7E46P OR8D1 OR9G3P ORAI1 ORAI2 ORAI3 ORC1 ORC2 ORC3 ORC4 ORC5 ORC6 ORMDL1 ORMDL1P1 ORMDL2 ORMDL3 OS9
OSBP OSBP2 OSBPL10 OSBPL11 OSBPL1A OSBPL3 OSBPL5 OSBPL6 OSBPL7 OSBPL8 OSBPL9 OSCAR OSCP1 OSER1 OSER1-DT OSGEP OSGEPL1 OSGEPL1-AS1 OSGIN1 OSGIN2 OSM OSMR OSR1 OSR2 OST4
OSTC OSTM1 OTC OTOA OTOP2 OTUB1 OTUB2 OTUD1 OTUD3 OTUD4 OTUD5 OTUD6B OTUD6B-AS1 OTUD7A OTUD7B OTULIN OTULIN-DT OTULINL OTX1 OVCA2 OVGP1 OVOL1-AS1 OVOL2 OVOL3 OVOS2P
